osteogenesis imperfecta type 2
Homo sapiens, Alliance of Genome Resources disease annotations

An osteogenesis imperfecta that is characterized by bone fragility and perinatal lethality and has material basis in dominantly inherited mutations in the COL1A1 gene on chromosome 17q21.33 or the COL1A2 gene on chromosome 7q21.3.

Identifier: DOID:0110341
Synonyms: OI2; OIC; OI type 2; OI type II; osteogenesis imperfecta congenita; osteogenesis imperfecta congenita, perinatal lethal form
Parent terms: is a autosomal dominant disease; is a osteogenesis imperfecta
Evidence codes: IAGP association of genotype and phenotype; IEA electronic annotation

Associated genes (3):
- COL1A1 (collagen type I alpha 1 chain): implicated via orthology, IEA based on Col1a1 (Mmu) | implicated, IAGP
- COL1A2 (collagen type I alpha 2 chain): implicated, IAGP
- SMPD3 (sphingomyelin phosphodiesterase 3): implicated via orthology, IEA based on Smpd3 (Mmu)
